unmethylated CpG binding (GO:0045322)
Homo sapiens, miEAA, GO Annotations indirect mature

microRNAs (286):
hsa-let-7d-5p, hsa-let-7i-3p, hsa-miR-1-3p, hsa-miR-106a-3p, hsa-miR-106a-5p, hsa-miR-106b-3p, hsa-miR-106b-5p, hsa-miR-10a-5p, hsa-miR-1178-5p, hsa-miR-1180-3p, hsa-miR-1224-3p, hsa-miR-1226-3p, hsa-miR-1227-3p, hsa-miR-1234-3p, hsa-miR-124-3p, hsa-miR-1250-3p, hsa-miR-1273h-5p, hsa-miR-129-1-3p, hsa-miR-129-2-3p, hsa-miR-129-5p, hsa-miR-1293, hsa-miR-1294, hsa-miR-1301-3p, hsa-miR-1304-3p, hsa-miR-1306-5p,
hsa-miR-130b-5p, hsa-miR-1343-3p, hsa-miR-137-3p, hsa-miR-142-3p, hsa-miR-146a-5p, hsa-miR-150-5p, hsa-miR-153-3p, hsa-miR-1539, hsa-miR-16-5p, hsa-miR-17-5p, hsa-miR-183-3p, hsa-miR-185-3p, hsa-miR-185-5p, hsa-miR-18a-3p, hsa-miR-18a-5p, hsa-miR-18b-5p, hsa-miR-1909-3p, hsa-miR-1913, hsa-miR-1914-3p, hsa-miR-192-5p, hsa-miR-193a-3p, hsa-miR-193b-3p, hsa-miR-195-5p, hsa-miR-199a-3p, hsa-miR-199b-3p,
hsa-miR-2052, hsa-miR-20a-5p, hsa-miR-20b-5p, hsa-miR-214-3p, hsa-miR-215-5p, hsa-miR-216a-5p, hsa-miR-218-5p, hsa-miR-2355-5p, hsa-miR-25-3p, hsa-miR-26a-1-3p, hsa-miR-26a-2-3p, hsa-miR-27a-3p, hsa-miR-27b-3p, hsa-miR-296-3p, hsa-miR-29b-3p, hsa-miR-302a-5p, hsa-miR-302c-3p, hsa-miR-302c-5p, hsa-miR-30a-3p, hsa-miR-30b-3p, hsa-miR-30c-1-3p, hsa-miR-30c-2-3p, hsa-miR-30d-3p, hsa-miR-30e-3p, hsa-miR-31-5p,
hsa-miR-3121-5p, hsa-miR-3122, hsa-miR-3127-5p, hsa-miR-3129-5p, hsa-miR-3134, hsa-miR-3143, hsa-miR-3150b-3p, hsa-miR-3153, hsa-miR-3154, hsa-miR-3179, hsa-miR-3184-5p, hsa-miR-320a-3p, hsa-miR-320b, hsa-miR-324-3p, hsa-miR-335-5p, hsa-miR-3605-3p, hsa-miR-3619-5p, hsa-miR-363-5p, hsa-miR-3652, hsa-miR-3654, hsa-miR-3660, hsa-miR-3672, hsa-miR-3679-3p, hsa-miR-3689a-3p, hsa-miR-3689b-3p,
hsa-miR-3689c, hsa-miR-3689d, hsa-miR-374a-5p, hsa-miR-376a-5p, hsa-miR-377-5p, hsa-miR-3913-5p, hsa-miR-3918, hsa-miR-3926, hsa-miR-3939, hsa-miR-3942-3p, hsa-miR-423-3p, hsa-miR-423-5p, hsa-miR-4290, hsa-miR-4306, hsa-miR-4316, hsa-miR-4426, hsa-miR-4430, hsa-miR-4436b-3p, hsa-miR-4440, hsa-miR-4452, hsa-miR-4464, hsa-miR-4477b, hsa-miR-448, hsa-miR-4483, hsa-miR-4505,
hsa-miR-450a-1-3p, hsa-miR-450b-5p, hsa-miR-4524a-3p, hsa-miR-4526, hsa-miR-4534, hsa-miR-4632-5p, hsa-miR-4644, hsa-miR-4647, hsa-miR-4651, hsa-miR-4660, hsa-miR-4662b, hsa-miR-4668-5p, hsa-miR-4670-3p, hsa-miR-4675, hsa-miR-4683, hsa-miR-4687-5p, hsa-miR-4688, hsa-miR-4693-3p, hsa-miR-4695-3p, hsa-miR-4699-3p, hsa-miR-4707-3p, hsa-miR-4713-5p, hsa-miR-4722-5p, hsa-miR-4731-5p, hsa-miR-4735-3p,
hsa-miR-4741, hsa-miR-4748, hsa-miR-4753-3p, hsa-miR-4761-5p, hsa-miR-4768-5p, hsa-miR-4772-3p, hsa-miR-4778-5p, hsa-miR-4784, hsa-miR-4797-5p, hsa-miR-4802-5p, hsa-miR-484, hsa-miR-5007-5p, hsa-miR-5047, hsa-miR-5089-5p, hsa-miR-5189-3p, hsa-miR-5192, hsa-miR-5194, hsa-miR-5197-5p, hsa-miR-519a-3p, hsa-miR-519b-3p, hsa-miR-519c-3p, hsa-miR-519d-3p, hsa-miR-520f-3p, hsa-miR-526b-3p, hsa-miR-541-3p,
hsa-miR-548az-5p, hsa-miR-548t-5p, hsa-miR-5589-5p, hsa-miR-5681a, hsa-miR-5692a, hsa-miR-574-5p, hsa-miR-5787, hsa-miR-608, hsa-miR-6085, hsa-miR-6086, hsa-miR-6132, hsa-miR-6134, hsa-miR-615-3p, hsa-miR-616-3p, hsa-miR-6165, hsa-miR-619-5p, hsa-miR-624-3p, hsa-miR-625-5p, hsa-miR-629-3p, hsa-miR-636, hsa-miR-6504-3p, hsa-miR-6506-5p, hsa-miR-6513-5p, hsa-miR-652-3p, hsa-miR-654-5p,
hsa-miR-655-5p, hsa-miR-671-5p, hsa-miR-6716-5p, hsa-miR-6719-3p, hsa-miR-6722-3p, hsa-miR-6722-5p, hsa-miR-6730-3p, hsa-miR-6731-5p, hsa-miR-6732-5p, hsa-miR-6733-5p, hsa-miR-6734-5p, hsa-miR-6735-5p, hsa-miR-6736-3p, hsa-miR-6738-5p, hsa-miR-6739-5p, hsa-miR-6740-5p, hsa-miR-6742-3p, hsa-miR-6743-3p, hsa-miR-6743-5p, hsa-miR-6745, hsa-miR-6746-5p, hsa-miR-6748-5p, hsa-miR-6752-5p, hsa-miR-6756-5p, hsa-miR-6759-3p,
hsa-miR-6766-5p, hsa-miR-6769a-5p, hsa-miR-6769b-5p, hsa-miR-6774-3p, hsa-miR-6778-3p, hsa-miR-6779-5p, hsa-miR-6780a-5p, hsa-miR-6782-3p, hsa-miR-6783-3p, hsa-miR-6787-3p, hsa-miR-6788-5p, hsa-miR-6789-5p, hsa-miR-6793-3p, hsa-miR-6795-5p, hsa-miR-6798-5p, hsa-miR-6809-3p, hsa-miR-6813-5p, hsa-miR-6814-5p, hsa-miR-6832-3p, hsa-miR-6833-3p, hsa-miR-6836-5p, hsa-miR-6842-3p, hsa-miR-6842-5p, hsa-miR-6850-3p, hsa-miR-6851-5p,
hsa-miR-6852-5p, hsa-miR-6864-3p, hsa-miR-6867-3p, hsa-miR-6871-5p, hsa-miR-6873-5p, hsa-miR-6878-5p, hsa-miR-6879-5p, hsa-miR-6887-5p, hsa-miR-6890-3p, hsa-miR-6894-5p, hsa-miR-6895-5p, hsa-miR-7107-5p, hsa-miR-7110-5p, hsa-miR-7113-3p, hsa-miR-7151-3p, hsa-miR-7154-3p, hsa-miR-744-5p, hsa-miR-7515, hsa-miR-761, hsa-miR-765, hsa-miR-766-5p, hsa-miR-769-5p, hsa-miR-7704, hsa-miR-7843-5p, hsa-miR-7974,
hsa-miR-8055, hsa-miR-8082, hsa-miR-8085, hsa-miR-885-3p, hsa-miR-887-5p, hsa-miR-92a-2-5p, hsa-miR-92a-3p, hsa-miR-92b-3p, hsa-miR-93-5p, hsa-miR-939-3p, hsa-miR-9500
